Organism: Homo sapiens
Source: GTRD 20.06 (part 3 of 3)
Method: at least one ChIP-seq meta-cluster of the factor in the promoter, -1000 to +100 bp from the transcription start site

Bound genes, continued:
PLAGL2, PLAUR, PLCB4, PLCD3, PLCXD1, PLCXD2, PLD3, PLEC, PLEKHA1, PLEKHA3, PLEKHA4, PLEKHA8, PLEKHA8P1, PLEKHB2, PLEKHF1, PLEKHF2, PLEKHG2, PLEKHG3, PLEKHG4, PLEKHH2, PLEKHH3, PLEKHM1, PLEKHM1P1, PLEKHM3, PLGRKT,
PLIN2, PLIN3, PLIN5, PLK1, PLK3, PLLP, PLOD1, PLOD2, PLPBP, PLPP5, PLPPR2, PLRG1, PLS1, PLS3, PLXNA2, PLXNB2, PMAIP1, PMEL, PMEPA1, PML, PMM1, PMP22, PMPCA, PMS1, PMS2,
PNMA8A, PNMT, PNN, PNO1, PNPLA3, PNPLA6, PNPLA7, PNPT1, PNRC1, POC1A, POC5, PODXL2, POFUT1, POFUT2, POFUT3, POGLUT1, POGLUT2, POGLUT3, POLA1, POLA2, POLD1, POLD2, POLD3, POLD4, POLDIP2,
POLDIP3, POLE, POLE2, POLG, POLG-DT, POLG2, POLH, POLN, POLR1A, POLR1C, POLR1E, POLR1F, POLR1H, POLR1HASP, POLR2C, POLR2D, POLR2E, POLR2F, POLR2G, POLR2I, POLR2J3-UPK3BL2, POLR2J4, POLR2K, POLR2M, POLR3A,
POLR3B, POLR3C, POLR3G, POLR3GL, POLR3H, POLR3K, POLRMT, POM121, POM121C, POP1, POP4, POPDC3, POR, PORCN, PORCN-DT, POT1, POU3F1, POU3F2, POU4F1, PPA2, PPAN, PPAN-P2RY11, PPARD, PPCDC, PPFIA3,
PPFIA4, PPHLN1, PPIA, PPIB, PPIC, PPID, PPIE, PPIH, PPIL4, PPIL6, PPM1A, PPM1H, PPM1K, PPM1K-DT, PPM1M, PPOX, PPP1CB, PPP1R11, PPP1R12B, PPP1R12C, PPP1R13B, PPP1R13B-DT, PPP1R14B, PPP1R15A, PPP1R15B,
PPP1R18, PPP1R2, PPP1R21, PPP1R35, PPP1R37, PPP1R3B, PPP1R42, PPP1R7, PPP1R8, PPP2CA, PPP2R2D, PPP2R3B, PPP2R5B, PPP2R5C, PPP2R5D, PPP3CB, PPP3CB-AS1, PPP3R1, PPP4C, PPP4R2, PPP4R3A, PPP4R3B, PPP4R3B-DT, PPP5D1P, PPP6C,
PPT1, PQBP1, PRADC1, PRAF2, PRC1, PRCP, PRDM11, PRDX2, PRDX3, PRDX4, PRDX5, PRELID2, PRELID3A, PRELID3B, PREX1, PRH1, PRH1-PRR4, PRICKLE3, PRIM1, PRIM2, PRKAB1, PRKAB2, PRKACA, PRKAG1, PRKAG2,
PRKCE, PRKCI, PRKCSH, PRKCZ, PRKCZ-DT, PRKD3, PRKD3-DT, PRKDC, PRKN, PRKRIP1, PRMT3, PRMT5, PRMT5-DT, PRMT6, PRMT9, PRNP, PRODHLP, PROKR1, PRORSD1P, PROSER2, PROSER3, PRP4K, PRPF18, PRPF19, PRPF3,
PRPF31, PRPF38A, PRPF38B, PRPF39, PRPF39-DT, PRPF40A, PRPF40B, PRPF6, PRPF8, PRPSAP2, PRR13, PRR16, PRR4, PRR5, PRR5-ARHGAP8, PRR5L, PRRC2A, PRRC2C, PRRG2, PRRT3, PRRT3-AS1, PRSS12, PRSS16, PRSS30P, PRUNE1,
PSAT1, PSEN2, PSENEN, PSKH1, PSMA1, PSMA4, PSMA6, PSMA7, PSMB1, PSMB3, PSMB7, PSMB9, PSMC1, PSMC2, PSMC3, PSMC4, PSMD10, PSMD12, PSMD3, PSMD6, PSMD8, PSME3, PSME3IP1, PSME4, PSMF1,
PSMG2, PSMG3, PSMG3-AS1, PSPH, PSRC1, PSTK, PTCD1, PTCD3, PTCH2, PTDSS1, PTDSS2, PTEN, PTER, PTGER2, PTGER4, PTGES2, PTGES2-DT, PTGES3, PTGES3L, PTGES3L-AARSD1, PTGFRN, PTGR2, PTK2B, PTMA, PTOV1,
PTOV1-AS1, PTP4A1, PTP4A2, PTPDC1, PTPMT1, PTPN1, PTPN11, PTPN18, PTPN21, PTPN4, PTPN9, PTPRA, PTPRE, PTPRG-AS1, PTPRK, PTRH1, PTRH2, PTS, PTTG1, PTTG1IP, PUF60, PUM1, PUM2, PURA, PURB,
PUS3, PUS7L, PVALB, PWWP3A, PXK, PXMP2, PXMP4, PYGL, PYGO1, PYROXD1, QKI, QPCTL, QSER1, QSOX1, QTRT1, R3HCC1, R3HCC1L, R3HDM1, R3HDM2, R3HDM2-DT, RAB10, RAB11A, RAB11B, RAB11B-AS1, RAB14,
RAB21, RAB27A, RAB28, RAB29, RAB2B, RAB30, RAB30-DT, RAB33B, RAB33B-AS1, RAB34, RAB36, RAB39B, RAB3A, RAB3C, RAB3D, RAB3GAP2, RAB4A, RAB4A-AS1, RAB4B, RAB5B, RAB5C, RAB5IF, RAB6A, RAB6B, RAB7A,
RAB8A, RAB9A, RABAC1, RABEP1, RABEP2, RABGEF1, RABGGTA, RABGGTB, RABIF, RABL2A, RABL2B, RABL6, RAC1, RACGAP1, RAD1, RAD17, RAD18, RAD21, RAD23A, RAD23B, RAD51AP1, RAD51AP2, RAD51B, RAD51C, RAD52,
RAD54L, RAD9A, RADX, RAF1, RAI1, RALB, RALGAPA2, RALGAPB, RALGDS, RANBP1, RANBP17, RANBP2, RANBP3, RANBP3-DT, RANBP9, RANGAP1, RAP2B, RARS1, RASA1, RASA2, RASAL2, RASAL2-AS1, RASD1, RASL11A, RASL11B,
RASSF1, RASSF1-AS1, RASSF7, RB1, RB1-DT, RBAK, RBAK-RBAKDN, RBBP4, RBBP5, RBBP6, RBBP9, RBFA, RBFOX2, RBKS, RBL1, RBL2, RBM10, RBM12, RBM14, RBM14-RBM4, RBM15, RBM15-AS1, RBM15B, RBM18, RBM20,
RBM22, RBM23, RBM25, RBM26, RBM26-AS1, RBM27, RBM27-POU4F3, RBM28, RBM3, RBM38, RBM39, RBM4, RBM42, RBM48, RBM4B, RBM5, RBM6, RBM7, RBM8A, RBMS1, RBMS3, RBMS3-AS3, RBMX, RBMX2, RBPJ,
RBSN, RBX1, RCAN1, RCBTB1, RCCD1, RCE1, RCHY1, RCN1, RCN2, RCOR3, RDH11, RDH13, RDH14, RDM1, RDX, RECQL, RECQL4, RECQL5, REEP6, RELT, REPIN1, REPS1, RER1, RERE, RERG,
RESF1, RETREG2, RETREG3, REV1, REV3L, REX1BD, REXO1, REXO2, REXO5, RFC1, RFC2, RFC3, RFC4, RFC5, RFESD, RFK, RFNG, RFT1, RFWD3, RFX2, RFX5, RFXAP, RGCC, RGMA, RGMB,
RGMB-AS1, RGS12, RGS14, RGS2, RGS5, RGS9, RGS9BP, RHBDD1, RHBDD2, RHBDF2, RHCE, RHEB, RHOB, RHOBTB1, RHOC, RHOT2, RIC8A, RIC8B, RIDA, RIF1, RIGI, RIMOC1, RIMS1, RING1, RINT1,
RIOK2, RIOX2, RIPK1, RIPK2, RIT1, RLF, RLIG1, RMDN3, RMI1, RMI2, RMND5B, RMP64, RMRP, RN7SKP114, RN7SKP175, RN7SL1, RN7SL2, RN7SL3, RN7SL521P, RN7SL525P, RN7SL832P, RNA5SP146, RNA5SP155, RNA5SP21, RNASEH2A,
RNASEH2B, RND1, RNF103, RNF103-CHMP3, RNF11, RNF114, RNF115, RNF123, RNF126, RNF130, RNF138, RNF141, RNF144B, RNF145, RNF146, RNF150, RNF157, RNF157-AS1, RNF166, RNF167, RNF169, RNF170, RNF181, RNF185, RNF187,
RNF19A, RNF19B, RNF20, RNF207, RNF213, RNF216, RNF220, RNF227, RNF26, RNF32, RNF32-DT, RNF34, RNF38, RNF4, RNF44, RNF7, RNFT1, RNFT1-DT, RNFT2, RNGTT, RNMT, RNPS1, RNU11, RNU2-17P, RNU2-37P,
RNU4-1, RNU6-1, RNU6-1276P, RNU6-7, RNU6-9, RNU6ATAC, RNU7-27P, RNVU1-14, RNVU1-15, RNVU1-2, RNVU1-21, RNVU1-27, RNVU1-4, RNY1, RO60, ROBO1, ROBO2, ROBO3, ROMO1, RORA-AS1, RP2, RPA1, RPA2, RPA3, RPAP1,
RPAP3, RPE, RPF2, RPIA, RPL10, RPL10P15, RPL12, RPL13, RPL13A, RPL13P5, RPL14, RPL15, RPL18, RPL19, RPL22, RPL22L1, RPL23AP7, RPL23AP79, RPL23AP82, RPL27, RPL27A, RPL28, RPL29, RPL3, RPL31,
RPL32, RPL34, RPL34-DT, RPL36, RPL36A, RPL36A-HNRNPH2, RPL36AL, RPL37, RPL38, RPL39, RPL6, RPL7L1, RPL9, RPP14, RPP38, RPP38-DT, RPP40, RPRD1A, RPRD1B, RPRD2, RPRM, RPS10, RPS10-NUDT3, RPS11, RPS12,
RPS13, RPS15, RPS15A, RPS16, RPS17, RPS18, RPS19, RPS2, RPS20, RPS21, RPS21-DT, RPS24, RPS25, RPS26, RPS27, RPS28, RPS29, RPS3, RPS3A, RPS4X, RPS6KA2, RPS6KA5, RPS6KB2, RPS6KL1, RPS7,
RPS8, RPSAP31, RPTOR, RPUSD2, RPUSD3, RPUSD4, RRAGA, RRAS, RRAS2, RRBP1, RRN3P1, RRP1, RRP12, RRP7BP, RRP8, RSBN1, RSBN1L, RSPH1, RSPH1-DT, RSPH14, RSPH4A, RSPRY1, RSRC1, RSRP1, RTBDN,
RTBDN-AS1, RTCA, RTCB, RTEL1, RTEL1-TNFRSF6B, RTF2, RTKN2, RTL10, RTL8A, RTL8B, RTL8C, RTN1, RTN4, RTRAF, RUBCN, RUFY1, RUNDC1, RUNDC3B, RUNX3, RUSC1, RUSC1-AS1, RUVBL1-AS1, RUVBL2, RWDD1, RWDD2B,
RWDD3, RWDD3-DT, RYK, SAAL1, SACK1B, SACK1D, SACM1L, SACS, SAE1, SAFB, SAFB2, SAMD11, SAMD13, SAMD4B, SAMHD1, SAMM50, SANBR, SAP18, SAP30, SAP30-DT, SAP30BP, SAR1A, SARAF, SARNP, SASS6,
SAT1, SAT1-DT, SAT2, SAXO1, SAXO2, SAXO5, SAXO6, SAYSD1, SBDS, SBDSP1, SBNO2, SC5D, SCAF1, SCAF11, SCAI, SCAMP1, SCAMP1-AS1, SCAMP2, SCAMP3, SCAMP4, SCARB1, SCARNA2, SCD5, SCG2, SCLT1,
SCN4B, SCN8A, SCNN1G, SCO1, SCO2, SCPEP1, SCRIB, SCYL3, SDAD1, SDAD1P1, SDC2, SDCBP, SDE2, SDF2, SDF4, SDHAF2, SDHAF3, SDHB, SDHC, SDK1, SDR39U1, SEC11C, SEC13, SEC1P, SEC22A,
SEC22B, SEC22C, SEC23B, SEC23IP, SEC24A, SEC31A, SEC61A2, SEC61B, SEC62, SEC63, SECISBP2, SEH1L, SEL1L, SEL1L2, SELENOH, SELENOI, SELENOK, SELENOM, SEMA3B, SEMA3C, SEMA3F, SEMA4F, SEMA6A, SEMA7A, SENP5,
SEPTIN1, SEPTIN10, SEPTIN2, SEPTIN3, SEPTIN5, SEPTIN7P13, SEPTIN9, SERAC1, SERF2, SERGEF, SERINC3, SERINC4, SERINC5, SERTAD2, SERTAD3, SERTAD3-AS1, SERTM1, SESN2, SESN3, SET, SETBP1, SETD1A, SETD2, SETD3, SETD4,
SETD5, SETDB1, SETDB2, SETMAR, SETX, SEZ6, SF1, SF3A3, SF3B2, SF3B4, SF3B5, SF3B6, SFI1, SFPQ, SFR1, SFSWAP, SFT2D1, SFT2D2, SFT2D3, SFXN1, SFXN2, SFXN3, SFXN4, SFXN5, SGK1,
SGK3, SGO1, SGO2, SGSM1, SGSM2, SH2B1, SH2D3C, SH2D6, SH2D7, SH3BGRL2, SH3BP5, SH3GL3, SH3GLB1, SH3RF1, SH3RF2, SH3YL1, SHARPIN, SHB, SHBG, SHC1, SHC4, SHCBP1, SHISA5, SHLD2, SHLD3,
SHOC2, SHPK, SHPRH, SHQ1, SHTN1, SIAE, SIDT2, SIGIRR, SIK2, SIK3, SIKE1, SIL1, SINHCAF, SIPA1, SIPA1L1, SIRAL1, SIRAL2, SIRT1, SIRT5, SIX1, SIX2, SKA3, SKIC2, SKIC8, SKP1,
SLBP, SLC10A3, SLC11A2, SLC12A4, SLC12A7, SLC15A4, SLC16A10, SLC16A11, SLC16A13, SLC16A7, SLC17A9, SLC18B1, SLC1A5, SLC20A2, SLC22A5, SLC24A1, SLC25A1, SLC25A11, SLC25A12, SLC25A13, SLC25A14, SLC25A16, SLC25A23, SLC25A25, SLC25A28,
SLC25A3, SLC25A33, SLC25A36, SLC25A37, SLC25A4, SLC25A42, SLC25A44, SLC25A45, SLC25A5, SLC25A5-AS1, SLC25A51, SLC25A6, SLC26A2, SLC26A6, SLC27A3, SLC29A1, SLC2A11, SLC2A4, SLC2A6, SLC30A5, SLC31A2, SLC35A4, SLC35A5, SLC35B1, SLC35B2,
SLC35B3, SLC35B4, SLC35C1, SLC35D4, SLC35E1, SLC35E2B, SLC35E3, SLC35E4, SLC35F5, SLC35F6, SLC35G1, SLC36A1, SLC37A3, SLC38A1, SLC38A10, SLC38A12, SLC38A2, SLC38A2-AS1, SLC38A4-AS1, SLC38A6, SLC38A9, SLC39A1, SLC39A10, SLC39A11, SLC39A13,
SLC39A3, SLC39A6, SLC39A8, SLC39A9, SLC40A1, SLC41A3, SLC41A3-AS1, SLC43A1, SLC43A2, SLC44A1, SLC45A4, SLC46A1, SLC49A4, SLC4A2, SLC50A1, SLC52A2, SLC5A3, SLC5A4-AS1, SLC5A6, SLC60A2, SLC60A2-DT, SLC66A1, SLC66A3, SLC68A1, SLC6A15,
SLC6A6, SLC71A1, SLC75A1, SLC7A2, SLC7A7, SLC8A2, SLC8A3, SLC9A2, SLC9A6, SLC9A8, SLC9B1, SLF2, SLIRP, SLIT1, SLTM, SLU7, SLX4, SLX4IP, SLX9, SMAD2, SMAD5, SMAD6, SMAP1, SMAP2, SMARCA4,
SMARCAD1, SMARCAD1-DT, SMARCAL1, SMARCC1, SMARCC2, SMC3, SMC5, SMCO4, SMDT1, SMG1, SMG1P1, SMG1P3, SMG1P5, SMG5, SMG7, SMG7-AS1, SMG8, SMG9, SMIM10, SMIM10L1, SMIM10L2A, SMIM12, SMIM13, SMIM14, SMIM14-DT,
SMIM15, SMIM19, SMIM2-AS1, SMIM29, SMIM30, SMNDC1, SMO, SMOC1, SMPD1, SMPD2, SMPD3, SMPD4, SMS, SMTN, SMTNL2, SMU1, SMUG1, SMURF1, SMYD3, SMYD4, SNAI2, SNAI3-AS1, SNAP23, SNAP25-AS1, SNAPC1,
SNAPC3, SNAPC4, SNAPC5, SNAPIN, SNCB, SNF8, SNHG10, SNHG12, SNHG15, SNHG16, SNHG17, SNHG19, SNHG21, SNHG29, SNHG31, SNHG32, SNHG7, SNORA16A, SNORA26, SNORA57, SNORA78, SNORD101, SNORD15A, SNORD2, SNORD43,
SNORD45C, SNORD46, SNORD48, SNORD54, SNORD55, SNORD60, SNRNP200, SNRNP25, SNRNP27, SNRNP35, SNRNP40, SNRNP48, SNRPA, SNRPA1, SNRPA1-DT, SNRPB2, SNRPC, SNRPD1, SNRPD2, SNRPD3, SNRPE, SNTB2, SNW1, SNX1, SNX11,
SNX12, SNX13, SNX17, SNX24, SNX29, SNX30, SNX30-DT, SNX32, SNX33, SNX4, SNX5, SNX9, SOAT1, SOCS2, SOCS3, SOCS3-DT, SOCS5, SOCS7, SOD1, SON, SORBS1, SORT1, SOS1, SOS2, SOWAHC,
SOX2-OT, SOX6, SOX9-AS1, SP2, SP8, SP9, SPA17, SPACA9, SPAG1, SPAG16, SPAG7, SPAG9, SPART, SPART-AS1, SPAST, SPATA20, SPATA24, SPATA4, SPATA7, SPC24, SPC25, SPCS2, SPCS3, SPDL1, SPDYC,
SPEG, SPEN, SPG11, SPG21, SPHK2, SPIDR, SPIN3, SPINT2, SPMIP8, SPOCK1, SPOUT1, SPPL2A, SPPL2B, SPRED2, SPRING1, SPRY1, SPRY2, SPRYD3, SPRYD4, SPRYD7, SPTBN1, SPTLC1, SPTLC2, SPTY2D1, SQLE,
SQLE-DT, SQSTM1, SRA1, SRBD1, SRCAP, SRCIN1, SRD5A3-AS1, SREK1IP1, SRFBP1, SRGAP1, SRI, SRM, SRP14, SRP14-DT, SRP19, SRP9, SRPK1, SRPRA, SRPRB, SRRD, SRRM2, SRRM2-AS1, SRRM3, SRSF1, SRSF11,
SRSF2, SRSF4, SRSF5, SRSF6, SRXN1, SS18, SS18L1, SS18L2, SSB, SSBP4, SSC4D, SSH2, SSH3, SSR1, SSR3, SSR4, SSR4P1, SSRP1, SSU72, SSU72-AS1, SSX2IP, ST13, ST6GALNAC3, STAG2, STAG3L5P,
STARD3, STARD3NL, STARD4, STARD7, STARD9, STAT1, STAU1, STC2, STEAP1, STEEP1, STIL, STIM2, STIM2-AS1, STIMATE, STIMATE-MUSTN1, STK11, STK38L, STK4, STK4-DT, STMN1, STMN3, STMND1, STMP1, STN1, STOML1,
STOX2, STPG1, STPG2, STRADA, STRADB, STRAP, STRIP1, STRIP2, STRN, STT3A, STT3A-AS1, STT3B, STX10, STX12, STX16, STX16-NPEPL1, STX18, STX18-AS1, STX4, STX5, STX5-DT, STX8, STXBP2, STXBP5L, SUB1,
SUCLG2, SUCLG2-DT, SUCO, SUFU, SUGT1P3, SUGT1P4-STRA6LP, SUGT1P4-STRA6LP-CCDC180, SULT2B1, SUMF2, SUMO1, SUMO2, SUMO3, SUN1, SUN2, SUPT5H, SUPT6H, SURF1, SURF2, SURF6, SUSD4, SUV39H1, SUV39H2, SVBP, SVIL-AS1, SVIP,
SWI5, SWSAP1, SWT1, SYAP1, SYBU, SYCE2, SYCP2, SYCP2L, SYF2, SYMPK, SYN2, SYNCRIP, SYNE1, SYNGR2, SYNGR4, SYNJ1, SYNM, SYNPO2, SYNRG, SYPL1, SYPL2, SYS1, SYS1-DBNDD2, SYT6, SYT7,
SYTL2, SYVN1, SZRD1, TAB1, TACO1, TADA1, TADA2A, TADA2B, TAF1, TAF10, TAF12, TAF13, TAF1C, TAF1D, TAF2, TAF4B, TAF5L, TAF8, TAF9, TAF9B, TAFA2, TAFA4, TAMM41, TANC1, TANGO2,
TANK, TAOK2, TAOK3, TAP1, TARBP1, TARS2, TASOR, TASOR2, TASP1, TATDN1, TATDN2, TAX1BP1, TAX1BP1-AS1, TBC1D13, TBC1D15, TBC1D16, TBC1D17, TBC1D19, TBC1D2, TBC1D20, TBC1D22A, TBC1D22B, TBC1D23, TBC1D25, TBC1D2B,
TBC1D30, TBC1D31, TBC1D32, TBC1D4, TBC1D5, TBC1D8, TBC1D9, TBCA, TBCB, TBCCD1, TBCD, TBCEL, TBK1, TBKBP1, TBL1X, TBL1XR1, TBL2, TBL3, TBP, TBPL1, TBX1, TBX18, TBX3, TBX6, TCAF1,
TCAIM, TCEA1, TCEA2, TCEANC, TCERG1, TCF12, TCF19, TCF25, TCF3, TCF4, TCFL5, TCOF1, TCP1, TCP11L1, TCTN1, TCTN2, TCTN3, TDP1, TDP2, TDRD3, TDRD7, TDRKH, TDRKH-AS1, TEAD1, TECPR1,
TECPR2, TECR, TEDC1, TEFM, TELO2, Telomerase-vert, TENT2, TENT5A, TENT5B, TENT5C, TENT5C-DT, TERC, TERF1, TERF2, TES, TESMIN, TET2, TEX10, TEX14, TEX2, TEX22, TEX30, TEX38, TFAM, TFAP2A,
TFAP2C, TFDP1, TFEB, TFIP11, TFIP11-DT, TFPT, TFRC, TGDS, TGFB2, TGFBR1, TGFBR2, TGFBR3, TGIF1, TGOLN2, THAP1, THAP12, THAP4, THAP6, THAP7, THAP7-AS1, THAP9, THAP9-AS1, THBS3-AS1, THEM6, THNSL1,
THOC1, THOC2, THOC5, THOP1, THRAP3, THSD4, THUMPD2, THUMPD3-AS1, THYN1, TIA1, TIAL1, TIFA, TIGAR, TIGD1, TIGD4, TIGD5, TIMCC, TIMELESS, TIMM10B, TIMM13, TIMM17A, TIMM17B, TIMM21, TIMM22, TIMM23B,
TIMM8A, TIMM9, TINF2, TIPARP, TIPE1, TIPIN, TIPRL, TJAP1, TJP3, TK1, TLCD1, TLCD3B, TLCD4, TLCD4-RWDD3, TLE1, TLE2, TLE4, TLE6, TLK1, TLL1, TLL2, TLR5, TM2D2, TM7SF2, TM7SF3,
TMA7, TMBIM6, TMCC1, TMCC1-DT, TMCC2, TMCO1, TMCO6, TMED1, TMED2, TMED3, TMED5, TMED7, TMED7-TICAM2, TMED9, TMEM101, TMEM106B, TMEM106C, TMEM107, TMEM108, TMEM115, TMEM120A, TMEM121, TMEM126B, TMEM127, TMEM131,
TMEM135, TMEM141, TMEM143, TMEM144, TMEM14B, TMEM14B-DT, TMEM14C, TMEM150A, TMEM160, TMEM161A, TMEM161B, TMEM161B-DT, TMEM165, TMEM167A, TMEM170A, TMEM170B, TMEM177, TMEM179, TMEM18, TMEM18-DT, TMEM184C, TMEM186, TMEM187, TMEM198, TMEM198B,
TMEM203, TMEM205, TMEM208, TMEM209, TMEM214, TMEM216, TMEM217, TMEM218, TMEM222, TMEM223, TMEM231, TMEM234, TMEM242, TMEM243, TMEM245, TMEM248, TMEM256, TMEM258, TMEM260, TMEM263, TMEM263-DT, TMEM268, TMEM35B, TMEM37, TMEM39A,
TMEM39B, TMEM41A, TMEM41B, TMEM42, TMEM52, TMEM53, TMEM62, TMEM63A, TMEM64, TMEM65, TMEM67, TMEM69, TMEM70, TMEM79, TMEM86A, TMEM87B, TMEM9, TMEM91, TMEM94, TMEM9B, TMLHE, TMOD1, TMPO, TMPO-AS1, TMPOP2,
TMPPE, TMSB10, TMUB1, TMX2, TMX2-CTNND1, TMX3, TNFAIP8, TNFRSF10B, TNFRSF21, TNIP2, TNPO2, TNRC6B, TNRC6C, TOB2, TOE1, TOLLIP, TOLLIP-DT, TOM1L1, TOMM20L, TOMM22, TOMM34, TOMM5, TOMM6, TOMM7, TOP1,
TOP2A, TOP3B, TOPORS, TOR1AIP1, TOR1AIP2, TOR2A, TOR3A, TOX4, TP53, TP53BP1, TP53BP2, TP53INP1, TP53TG1, TPD52, TPD52L2, TPGS2, TPH2, TPM1, TPM3, TPM3P9, TPMT, TPP2, TPRA1, TPRG1L, TPRN,
TPST2, TPX2, TRA2A, TRA2B, TRADD, TRAF2, TRAF3IP2-AS1, TRAF7, TRAFD1, TRAIP, TRAK2, TRAM2, TRAM2-AS1, TRAPPC1, TRAPPC13, TRAPPC2B, TRAPPC2L, TRAPPC4, TRAPPC6A, TRCR1, TRERF1, TREX2, TRIAP1, TRIDDENT, TRIM11,
TRIM13, TRIM14, TRIM23, TRIM25, TRIM26, TRIM27, TRIM28, TRIM32, TRIM33, TRIM35, TRIM4, TRIM44, TRIM45, TRIM52, TRIM59, TRIM59-IFT80, TRIM62, TRIM8, TRIOBP, TRIP10, TRIP11, TRIP12, TRIP13, TRIP4, TRIP6,
TRIQK, TRIR, TRMT1, TRMT10A, TRMT10B, TRMT10C, TRMT11, TRMT112, TRMT13, TRMT1L, TRMT2A, TRMT2B, TRMT44, TRMT5, TRMT6, TRMU, TRNP1, TRNT1, TROAP, TRPC4AP, TRPM7, TRPT1, TRUB1, TRUB2, TSACC,
TSC2, TSEN54, TSFM, TSGA10, TSLIG1, TSLIG3C, TSN, TSPAN10, TSPAN15, TSPAN17, TSPAN3, TSPAN31, TSPAN7, TSPYL2, TSPYL4, TSR1, TSR3, TSSK6, TTBK1, TTBK2, TTC1, TTC12, TTC12-DT, TTC13, TTC16,
TTC19, TTC21B, TTC23L, TTC23L-AS1, TTC27, TTC28, TTC28-AS1, TTC3, TTC33, TTC38, TTC39A, TTC4, TTC41P, TTC7A, TTC8, TTC9C, TTF1, TTI1, TTK, TTLL1, TTLL11, TTLL12, TTLL13, TTLL5, TTLL6,
TTLL9, TTPAL, TTYH3, TUBA3FP, TUBB, TUBB2A, TUBB4B, TUBE1, TUBG1, TUBGCP3, TUBGCP5, TUFT1, TULP3, TULP4, TUSC2, TUT1, TUT4, TVP23B, TWF1, TXLNA, TXLNB, TXN2, TXNDC12, TXNDC16, TXNDC5,
TXNDC9, TXNIP, TXNL4A, TXNRD1, TXNRD2, TYK2, TYMS, TYW1, TYW1B, TYW2, TZMP1, U2AF1L4, U2AF2, U2SURP, U2SURP-AS1, U47924.2, UACA, UAP1, UBA1, UBA52, UBA6, UBA6-DT, UBAC1, UBAC2, UBAC2-AS1,
UBALD1, UBALD2, UBAP1, UBAP2, UBAP2L, UBB, UBC, UBE2A, UBE2C, UBE2D1, UBE2D2, UBE2D3, UBE2D4, UBE2E3, UBE2F, UBE2F-SCLY, UBE2G1, UBE2G2, UBE2H, UBE2I, UBE2K, UBE2N, UBE2O, UBE2Q1, UBE2Q2,
UBE2R2, UBE2S, UBE2T, UBE2V1, UBE2V2, UBE2W, UBE3B, UBE3C, UBE3D, UBE4A, UBE4B, UBFD1, UBIAD1, UBOX5, UBP1, UBQLN1, UBQLN1-AS1, UBQLN2, UBQLN4, UBR1, UBR3, UBR4, UBR5, UBR7, UBTD1,
UBTF, UBXN1, UBXN11, UBXN2B, UBXN4, UBXN6, UCHL5, UCK1, UFC1, UFD1, UFD1-AS1, UFM1, UGCG, UGDH, UGDH-AS1, UGGT1, UGGT2, UGP2, UIMC1, ULBP1, ULK3, UMAD1, UMPS, UNC13A, UNC13B,
UNC50, UNC5B, UNC79, UNC80, UNK, UNKL, UNKL-AS1, UPF1, UPF3A, UPRT, UQCC1, UQCC2, UQCC4, UQCC5, UQCC6, UQCR10, UQCR11, UQCRFS1-DT, URB1, URB2, URGCP, URI1, USB1, USF3, USP1,
USP12, USP14, USP15, USP18, USP19, USP2, USP2-AS1, USP20, USP21, USP25, USP3, USP3-AS1, USP30, USP31, USP32, USP33, USP34, USP34-DT, USP35, USP37, USP38, USP39, USP40, USP42, USP43,
USP48, USP49, USP53, USP54, USP7, USP8, USP9X, UTP11, UTP15, UTP20, UTP25, UTP4, UTP6, UTRN, UVRAG, UXS1, UXT, UXT-AS1, VAC14, VAMP1, VAPA, VAPB, VARS2, VAT1, VAX2,
VBP1, VCL, VCP, VCPIP1, VCPKMT, VDAC3, VEGFA, VEPH1, VGF, VGLL4, VIPAS39, VIPR1, VIRMA, VIRMA-DT, VKORC1, VKORC1L1, VLDLR, VLDLR-AS1, VMA12, VMAC, VMP1, VPS11, VPS13B, VPS13B-DT, VPS13D,
VPS18, VPS26A, VPS26B, VPS26C, VPS33A, VPS33B, VPS33B-DT, VPS35, VPS35L, VPS36, VPS37B, VPS37C, VPS4A, VPS4B, VPS50, VPS51, VPS52, VPS53, VPS8, VRK1, VSIR, VSNL1, VSTM2A, VTA1, VWA3B,
VWA8, VWA8-AS1, VWDE, WAPL, WAPL-DT, WARS1, WARS2, WARS2-AS1, WAS, WASF2, WASF3, WASHC2A, WASHC2C, WASHC2FP, WASHC5, WASL, WASL-DT, WBP1, WBP11, WDCP, WDPCP, WDR1, WDR11, WDR11-DT, WDR17,
WDR18, WDR19, WDR20, WDR24, WDR25, WDR31, WDR35, WDR35-DT, WDR37, WDR41, WDR44, WDR45B, WDR53, WDR5B, WDR5B-DT, WDR6, WDR70, WDR75, WDR76, WDR81, WDR82, WDR89, WDR90, WDR91, WDSUB1,
WDTC1, WEE1, WFDC3, WHR1, WIPF2, WIPI1, WIPI2, WIZ, WNK2, WNT2B, WNT3A, WRAP53, WRAP73, WRNIP1, WSB1, WTIP, WWC1, WWC2, WWC2-AS2, WWOX, WWP2, XAB2, XBP1, XIAP, XPNPEP1,
XPNPEP3, XPO1, XPO5, XPO6, XPO7, XPOTP1, XRCC1, XRCC2, XRCC4, XRCC5, XRN1, XRRA1, XTBD1, XXYLT1, XYLB, YAE1, YAE1-DT, YAF2, YAP1, YAP1-DT, YBEY, YBX1, YBX2, YDJC, YEATS4,
YIF1A, YIPF1, YIPF3, YIPF5, YIPF6, YIPF7, YJU2, YJU2B, YKT6, YLPM1, YME1L1, YOD1, YPEL1, YPEL2, YPEL3, YPEL3-DT, YPEL5, YTHDC1, YTHDC2, YTHDF2, YWHAB, YWHAE, YWHAH, YWHAQ, YWHAZ,
YY1, Y_RNA, Z93930.2, Z94721.1, Z98752.4, Z99774.1, ZBED4, ZBED5, ZBED5-AS1, ZBED6, ZBED8L, ZBTB1, ZBTB10, ZBTB11-AS1, ZBTB18, ZBTB20, ZBTB21, ZBTB24, ZBTB25, ZBTB26, ZBTB35, ZBTB37, ZBTB4, ZBTB43, ZBTB44,
ZBTB44-DT, ZBTB48, ZBTB5, ZBTB7A, ZBTB7B, ZBTB8B, ZC2HC1C, ZC3H10, ZC3H11A, ZC3H12A, ZC3H13, ZC3H18, ZC3H3, ZC3H7A, ZC3H7B, ZC3HC1, ZC4H2, ZCCHC12, ZCCHC17, ZCCHC2, ZCCHC24, ZCCHC8, ZCCHC9, ZCWPW1, ZCWPW2,
ZDHHC1, ZDHHC12, ZDHHC13, ZDHHC14, ZDHHC17, ZDHHC2, ZDHHC21, ZDHHC24, ZDHHC3, ZDHHC4, ZDHHC7, ZER1, ZFAND2A, ZFAND2A-DT, ZFAND2B, ZFAND3, ZFAND3-DT, ZFAND5, ZFAND6, ZFP1, ZFP37, ZFP62, ZFP64, ZFP69, ZFP69B,
ZFP90, ZFPL1, ZFTRAF1, ZFYVE1, ZFYVE19, ZFYVE27, ZFYVE28, ZFYVE9, ZHX3, ZIC2, ZIC3, ZIC5, ZKSCAN8, ZMAT5, ZMIZ1, ZMIZ1-AS1, ZMYM1, ZMYM3, ZMYM5, ZMYM6, ZNF10, ZNF106, ZNF114, ZNF12, ZNF134,
ZNF136, ZNF138, ZNF140, ZNF142, ZNF143, ZNF143-AS1, ZNF146, ZNF148, ZNF155, ZNF16, ZNF169, ZNF17, ZNF174, ZNF175, ZNF18, ZNF181, ZNF184, ZNF189, ZNF2, ZNF200, ZNF205, ZNF207, ZNF211, ZNF212, ZNF213-AS1,
ZNF214, ZNF219, ZNF22-AS1, ZNF221, ZNF223, ZNF224, ZNF227, ZNF23, ZNF235, ZNF239, ZNF24, ZNF250, ZNF251, ZNF252P, ZNF252P-AS1, ZNF256, ZNF26, ZNF263, ZNF266, ZNF268, ZNF274, ZNF280B, ZNF280C, ZNF280D, ZNF281,
ZNF282, ZNF284, ZNF286A, ZNF286B, ZNF292, ZNF296, ZNF3, ZNF30, ZNF316, ZNF317, ZNF318, ZNF319, ZNF32, ZNF322, ZNF324, ZNF324B, ZNF326, ZNF333, ZNF337, ZNF33A, ZNF33B, ZNF341-AS1, ZNF354A, ZNF354B, ZNF391,
ZNF394, ZNF396, ZNF397, ZNF398, ZNF41, ZNF410, ZNF417, ZNF419, ZNF420, ZNF425, ZNF428, ZNF431, ZNF432, ZNF436, ZNF436-AS1, ZNF438, ZNF44, ZNF441, ZNF443, ZNF444, ZNF445, ZNF446, ZNF449, ZNF45, ZNF451,
ZNF460, ZNF470, ZNF470-DT, ZNF473-AS1, ZNF48, ZNF485, ZNF487, ZNF488, ZNF490, ZNF497, ZNF503, ZNF507, ZNF513, ZNF514, ZNF519, ZNF526, ZNF527, ZNF529, ZNF529-AS1, ZNF540, ZNF543, ZNF547, ZNF548, ZNF549, ZNF552,
ZNF554, ZNF555, ZNF563, ZNF564, ZNF565, ZNF568, ZNF56P, ZNF57, ZNF571, ZNF574, ZNF579, ZNF580, ZNF581, ZNF584, ZNF586, ZNF587, ZNF589, ZNF593, ZNF598, ZNF599, ZNF605, ZNF609, ZNF611, ZNF620, ZNF621,
ZNF624, ZNF628, ZNF638, ZNF639, ZNF644, ZNF646, ZNF652, ZNF652-AS1, ZNF668, ZNF670, ZNF670-ZNF695, ZNF674, ZNF674-AS1, ZNF678, ZNF684, ZNF688, ZNF689, ZNF691, ZNF691-DT, ZNF692, ZNF692-DT, ZNF695, ZNF696, ZNF7, ZNF703,
ZNF706, ZNF708, ZNF709, ZNF710, ZNF714, ZNF721, ZNF736, ZNF74, ZNF740, ZNF749, ZNF75D, ZNF76, ZNF761, ZNF764, ZNF767P, ZNF768, ZNF77, ZNF770, ZNF773, ZNF775, ZNF786, ZNF787, ZNF789, ZNF791, ZNF799,
ZNF8, ZNF8-DT, ZNF8-ERVK3-1, ZNF805, ZNF823, ZNF827, ZNF829, ZNF830, ZNF839, ZNF84, ZNF84-DT, ZNF841, ZNF843, ZNF862, ZNF865, ZNF879, ZNF891, ZNF892, ZNF92, ZNHIT2, ZNHIT3, ZNHIT6, ZNRF1, ZP3, ZPR1,
ZRANB3, ZSCAN10, ZSCAN16-AS1, ZSCAN20, ZSCAN21, ZSCAN23, ZSCAN32, ZSCAN5A, ZSCAN5A-AS1, ZSCAN9, ZSWIM2, ZSWIM4, ZSWIM6, ZSWIM7, ZSWIM9, ZW10, ZWINT, ZXDC, ZYG11B, ZZEF1, ZZZ3

Factor: Q9H2H0
